Activated NTRK3 signals through RAS
Homo sapiens, Harmonizome dataset Reactome Pathways 2024

Link: https://reactome.org/PathwayBrowser/#/R-HSA-9034864
Set type: pathway
Association: protein-pathway associations from curated pathways
Measurement: association by literature curation

Genes (8):
- SOS1 (SOS Ras/Rac guanine nucleotide exchange factor 1)
- NRAS (NRAS proto-oncogene, GTPase)
- NTRK3 (neurotrophic receptor tyrosine kinase 3)
- NTF3 (neurotrophin 3)
- HRAS (HRas proto-oncogene, GTPase)
- GRB2 (growth factor receptor bound protein 2)
- KRAS (KRas proto-oncogene, GTPase)
- SHC1 (SHC adaptor protein 1)
